# calcium ion transmembrane transporter activity

Organism: Schizosaccharomyces pombe
Source: Gene Ontology annotations
Aspect: molecular function
Evidence codes: IBA biological aspect of ancestor; ISS sequence or structural similarity

Enables the transfer of calcium (Ca) ions from one side of a membrane to the other.

Genes annotated directly (3):
- gdt1 (GDT1-like protein): enables, IBA
- gdt2 (GDT1-like protein): enables, IBA
- rsn1 (Ca(2+) transporter Rsn1): enables, ISS

Further genes annotated to more specific terms (11):
- bxi1 (BAX inhibitor family protein Bxi1)
- cch1 (calcium channel protein Cch1)
- msy1 (MS ion channel protein 1)
- msy2 (MS ion channel protein 2)
- pkd2 (plasma membrane TRP-like calcium ion channel Pkd2)
- pmc1 (P2 type calcium transporting P-type ATPase Pmc1)
- pmr1 (P-type calcium transport ATPase Pmr1)
- sst1 (calcium permease)
- trp1322 (TRP-like ion channel protein)
- vcx1 (CaCA proton/calcium exchanger)
- yam8 (plasma membrane stretch-activated calcium ion channel Yam8)

Identifier: GO:0015085
Parent terms: is a metal ion transmembrane transporter activity
Child terms with annotated genes: calcium channel activity (7); P-type calcium transporter activity (2); calcium:monoatomic cation antiporter activity (4)
